# negative regulation of excitatory synapse assembly

Organism: Macaca mulatta
Source: Gene Ontology annotations
Aspect: biological process
Evidence codes: IBA biological aspect of ancestor

Any process that stops, prevents or reduces the frequency, rate or extent of excitatory synapse assembly.

Genes annotated directly (1):
- PTPN13 (protein tyrosine phosphatase non-receptor type 13): involved in, IBA

Identifier: GO:1904890
Synonyms: down regulation of excitatory synapse assembly; down regulation of excitatory synapse formation; down-regulation of excitatory synapse assembly; down-regulation of excitatory synapse formation; downregulation of excitatory synapse assembly; downregulation of excitatory synapse formation
Parent terms: is a negative regulation of synapse assembly; is a regulation of excitatory synapse assembly
Regulates: negatively regulates excitatory synapse assembly
